Structure: trunk (part 2 of 2)
Species: Mus musculus
Database: Alliance of Genome Resources curated wild-type expression
Identifier: EMAPA:31857
Parent terms: is a body region
Child terms with annotated genes: trunk mesenchyme (2096); body wall (152); abdominal segment of trunk (290); back of trunk (252); thoracic segment of trunk (1343); trunk musculature (281); trunk surface ectoderm (9); trunk blood vessel (42); trunk connective tissue (9); trunk nerve (1); trunk organ (1); trunk skin (17)
Aspect: anatomical structure
Further genes annotated only to more specific terms: 2939

Genes expressed here, continued:
- Lpp: (TS20, knock-in reporter) PMID:19111675
- Lrp4: (TS15, RNA in situ) PMID:16434236
- Lrrc32: (TS23, northern) PMID:8840187
- Lta: (TS18, RT-PCR) PMID:8138038; (TS23, RT-PCR) PMID:8138038; 3 more
- Ltbp1: (TS17, knock-in reporter) PMID:24262428
- Ly6e: (TS24, RT-PCR) PMID:28679758; (TS22, RT-PCR) PMID:28679758
- Lypd6: (TS17, RNA in situ) PMID:26238476
- Lyve1: (TS15, immunohistochemistry) PMID:29877568; (TS17, immunohistochemistry) PMID:29877568
- Mad2l2: (TS21, RT-PCR) PMID:23463509
- Mafg (Maf bZIP transcription factor G): (TS21, RT-PCR) PMID:11025215
- Mafk: (TS21, RT-PCR) PMID:11025215
- Map1lc3a: (TS22, western) PMID:18069693
- Map1lc3b (microtubule-associated protein 1 light chain 3 beta): (TS22, western) PMID:18069693
- Map4k1: (TS24, northern) PMID:9003777
- Mapk1: (TS16, western) PMID:22173944
- Mapk3: (TS16, western) PMID:22173944
- Mapk7: (TS14, RNA in situ) PMID:12221099
- Mas1: (TS20, RT-PCR) PMID:7894489; (TS23, RNase protection) PMID:11798184; 4 more
- Max: (TS23, RT-PCR) PMID:10229200; (TS20, RT-PCR) PMID:10229200
- Mc2r: (TS21, RT-PCR) PMID:16920405; (TS23, RT-PCR) PMID:16920405; 1 more
- Mcl1: (TS12, western) PMID:33959612
- Mef2a: (TS15, immunohistochemistry) PMID:8817457; (TS13, immunohistochemistry) PMID:8817457
- Mef2c: (TS19, RNA in situ) PMID:8026334; (TS16, RT-PCR) PMID:15778864
- Mef2d: (TS19, northern) PMID:8614558; (TS15, northern) PMID:8614558
- Meis1: (TS17, western) PMID:25363539; (TS20, RT-PCR) PMID:33527978
- Meis2 (Meis homeobox 2): (TS12, RNA in situ) PMID:9337137
- Memo1: (TS17, RNA in situ) PMID:26746790
- Meox1: (TS16, RNA in situ) PMID:9389448; (TS18, RNA in situ) PMID:9389448; 1 more
- Met (met proto-oncogene, receptor tyrosine kinase): (TS18, RT-PCR) PMID:8681797
- Mfng: (TS20, northern) PMID:10341080
- Mia3: (TS20, RNA in situ) PMID:15183315
- Mir10a: (TS15, RNA in situ) PMID:16369549
- Mir10b: (TS15, RNA in situ) PMID:16369549
- Mir196a-1: (TS19, knock-in reporter) PMID:22570807
- Mir205: (TS20, knock-in reporter) PMID:24116130
- Mitf: (TS26, RT-PCR) PMID:12652657; (TS19, RNA in situ) PMID:18397875
- Mlkl: (TS24, western) PMID:29203883
- Mmp7: (TS17, RT-PCR) PMID:19429912
- Mmp9: (TS23, RNase protection) PMID:7493406
- Mrpl40: (TS16, RT-PCR) PMID:15778864
- Msx2: (TS14, RNA in situ) PMID:16712836
- Mthfd1l: (TS17, knock-in reporter) PMID:23267094; (TS19, knock-in reporter) PMID:23267094
- Mtmr2: (TS17, RT-PCR) PMID:11867209
- Mybpc1: (TS21, northern) PMID:10024132; (TS20, northern) PMID:10024132; 1 more
- Myc: (TS23, RT-PCR) PMID:10229200; (TS20, RT-PCR) PMID:10229200
- Myf5: (TS20, RT-PCR) PMID:33527978; (TS27, RT-PCR) PMID:9609818; 5 more
- Myf6 (myogenic factor 6): (TS16, RT-PCR) PMID:7588068; (TS17, RT-PCR) PMID:9268580; 4 more
- Myh3 (myosin, heavy polypeptide 3, skeletal muscle, embryonic): (TS27, northern) PMID:9609818; (TS18, RT-PCR) PMID:7588068; 1 more
- Myh7b: (TS20, RT-PCR) PMID:19948655
- Myl1 (myosin, light polypeptide 1): (TS26, RNase protection) PMID:8754853; (TS24, RNase protection) PMID:8754853; 5 more
- Myod1: (TS20, RNase protection) PMID:1989904; (TS20, RT-PCR) PMID:33527978; 6 more
- Myog: (TS18, RT-PCR) PMID:7588068; (TS21, northern) PMID:2045411; 9 more
- Nanog: (TS21, RT-PCR) PMID:23463509
- Ncoa2: (TS23, western) PMID:11675124
- Ndnf: (TS17, RNA in situ) PMID:26238476
- Neurod1: (TS18, northern) PMID:8660336; (TS16, northern) PMID:8660336
- Nfe2l1: (TS21, RT-PCR) PMID:11025215
- Nfkb1: (TS21, RT-PCR) PMID:8138038; (TS18, RT-PCR) PMID:8138038; 4 more
- Nkx2-1: (TS20, RNase protection) PMID:1346742
- Nkx2-2: (TS20, northern) PMID:1346742
- Nkx2-9: (TS15, RT-PCR) PMID:9545546
- Nog: (TS12, RT-PCR) PMID:12397106
- Nom1: (TS19, RT-PCR) PMID:25252942
- Notch1: (TS27, northern) PMID:1426644
- Nr2f2: (TS15, immunohistochemistry) PMID:29877568
- Nr5a1: (TS19, RT-PCR) PMID:16920405; (TS23, RT-PCR) PMID:16920405; 2 more
- Nrk: (TS19, RT-PCR) PMID:10559491; (TS23, RT-PCR) PMID:10559491
- Nrp1: (TS21, RNA in situ) PMID:18489001; (TS20, RNA in situ) PMID:18489001
- Nrp2: (TS20, RNA in situ) PMID:18489001
- Nsmce3: (TS20, RT-PCR) PMID:11782285
- Ntf3: (TS17, knock-in reporter) PMID:8982156
- Ntrk1 (neurotrophic tyrosine kinase, receptor, type 1): (TS23, northern) PMID:2379826; (TS20, northern) PMID:2379826; 4 more
- Ntrk2: (TS19, northern) PMID:2171894; (TS26, northern) PMID:2555172; 7 more
- Ntrk3: (TS21, RNase protection) PMID:8223273; (TS15, RNA in situ) PMID:8223273; 4 more
- Nuak1: (TS15, knock-in reporter) PMID:16715502; (TS22, knock-in reporter) PMID:16715502; 1 more
- Nusap1: (TS28, RT-PCR) PMID:20807801; (TS21, RNA in situ) PMID:20807801; 1 more
- Ocln: (TS17, RT-PCR) PMID:19429912
- Ofcc1: (TS22, RT-PCR) PMID:22242126
- Opa1: (TS25, immunohistochemistry) PMID:15161824
- Opa3: (TS27, RT-PCR) PMID:21613372; (TS23, RT-PCR) PMID:21613372; 2 more
- Or52e19b: (TS15, immunohistochemistry) PMID:26116001
- Pak4 (p21 (RAC1) activated kinase 4): (TS16, western) PMID:22173944
- Panx1: (TS17, RT-PCR) PMID:26453396; (TS20, RT-PCR) PMID:26453396; 1 more
- Pappa: (TS26, RT-PCR) PMID:21586553
- Pappa2: (TS26, RT-PCR) PMID:21586553
- Parp1: (TS24, western) PMID:29203883; (TS20, western) PMID:31519886
- Pax1: (TS15, RNA in situ) PMID:7915533; (TS20, RNA in situ) PMID:7649395; 2 more
- Pax3: (TS23, RT-PCR) PMID:16316407; (TS26, RT-PCR) PMID:16316407; 2 more
- Pax7: (TS17, western) PMID:25530839
- Pbx1: (TS20, RT-PCR) PMID:33527978
- Pcdh18: (TS22, northern) PMID:11716507
- Pcgf2 (polycomb group ring finger 2): (TS25, northern) PMID:9009205; (TS26, northern) PMID:9009205; 2 more
- Pcna: (TS19, RT-PCR) PMID:20097160
- Pctp: (TS26, RNase protection) PMID:8645232; (TS24, RNase protection) PMID:8645232; 2 more
- Pdgfb: (TS17, RT-PCR) PMID:19429912
- Pdzk1: (TS26, RT-PCR) PMID:12652657
- Pecam1: (TS14, immunohistochemistry) PMID:21932312
- Perp: (TS22, northern) PMID:15797384
- Pex16: (TS19, RT-PCR) PMID:37569637
- Pex19: (TS19, RT-PCR) PMID:37569637
- Pex3: (TS19, RT-PCR) PMID:37569637
- Phactr3: (TS25, northern) PMID:16974080; (TS20, northern) PMID:16974080; 1 more
- Phc1: (TS25, northern) PMID:9009205; (TS24, northern) PMID:9009205; 2 more
- Phyh: (TS19, northern) PMID:11171065
- Pitx1: (TS13, RNA in situ) PMID:21098569; (TS15, RNA in situ) PMID:21098569
- Pitx2 (paired-like homeodomain transcription factor 2): (TS15, RNA in situ) PMID:9539779; (TS17, RNA in situ) PMID:9026314
- Plagl1: (TS17, RNA in situ) PMID:11578877; (TS15, RNA in situ) PMID:10757814; 2 more
- Plau: (TS18, RT-PCR) PMID:7588068; (TS16, RT-PCR) PMID:7588068
- Pmel: (TS19, RNA in situ) PMID:18397875
- Popdc2: (TS16, knock-in reporter) PMID:18189275
- Pou4f1: (TS17, RNase protection) PMID:7904822; (TS21, RNase protection) PMID:7904822; 1 more
- Pou4f2: (TS21, RNase protection) PMID:7904822; (TS17, RNase protection) PMID:7904822; 1 more
- Pou5f1: (TS21, RT-PCR) PMID:16990585; (TS21, RT-PCR) PMID:23463509; 1 more
- Ppargc1a (peroxisome proliferative activated receptor, gamma, coactivator 1 alpha): (TS19, RT-PCR) PMID:37569637
- Ppm1g: (TS28, northern) PMID:8649829
- Ppp1r2: (TS16, RT-PCR) PMID:15778864
- Prdm1: (TS21, RT-PCR) PMID:23463509
- Prdm16: (TS21, RT-PCR) PMID:33732701; (TS20, RT-PCR) PMID:33732701
- Prkn: (TS20, northern) PMID:15063093; (TS23, western) PMID:11675120; 3 more
- Prox1: (TS17, immunohistochemistry) PMID:29877568; (TS19, immunohistochemistry) PMID:29877568; 1 more
- Pten: (TS12, immunohistochemistry) PMID:9990064
- Ptk7: (TS25, northern) PMID:15019986
- Rad51: (TS13, RT-PCR) PMID:24913804; (TS15, RT-PCR) PMID:24913804
- Ralgapa1: (TS19, northern) PMID:12200424; (TS22, northern) PMID:12200424; 4 more
- Ramp2: (TS17, RNA in situ) PMID:26238476
- Ranbp1: (TS16, RT-PCR) PMID:15778864
- Rara: (TS22, RNase protection) PMID:1334737
- Rarb: (TS17, RNA in situ) PMID:10842077; (TS21, RNA in situ) PMID:10842077; 1 more
- Rarg: (TS21, RNase protection) PMID:2157970; (TS22, RNase protection) PMID:1334737; 2 more
- Rb1: (TS20, northern) PMID:2671991
- Rbl2 (RB transcriptional corepressor like 2): (TS23, western) PMID:9019172; (TS17, western) PMID:9019172; 6 more
- Rbm33: (TS19, RT-PCR) PMID:25252942
- Rbm47: (TS15, RNA in situ) PMID:24916387
- Rbp1 (retinol binding protein 1, cellular): (TS22, RNase protection) PMID:1334737
- Ren1: (TS27, northern) PMID:2172970
- Ret: (TS14, RNA in situ) PMID:8306871
- Rev3l (REV3 like, DNA directed polymerase zeta catalytic subunit): (TS21, RT-PCR) PMID:23463509
- Rfng: (TS20, northern) PMID:10341080
- Rgl2: (TS17, northern) PMID:8710374; (TS22, northern) PMID:8710374; 2 more
- Rgmb: (TS17, RNA in situ) PMID:14678836
- Rimkla: (TS20, northern) PMID:21454531
- Ripk1: (TS24, western) PMID:29203883; (TS20, western) PMID:31519886
- Ripk3: (TS24, western) PMID:29203883; (TS20, western) PMID:31519886
- Rn18s: (TS15, RT-PCR) PMID:28893950
- Rnf32: (TS19, RT-PCR) PMID:25252942
- Rorc (RAR-related orphan receptor gamma): (TS20, RNA in situ) PMID:10875923; (TS20, immunohistochemistry) PMID:10875923
- Ros1: (TS24, RNase protection) PMID:1638975; (TS22, RNase protection) PMID:1638975; 2 more
- Rplp0: (TS15, RT-PCR) PMID:28893950
- Rspo3: (TS15, RT-PCR) PMID:16543246
- Rtn2: (TS24, northern) PMID:9530622; (TS26, northern) PMID:9530622
- Runx1: (TS17, RT-PCR) PMID:25290738; (TS14, RT-PCR) PMID:14507780; 4 more
- Runx2: (TS17, RNA in situ) PMID:11969258
- Rxrg: (TS20, RNA in situ) PMID:8199055
- Ryr2: (TS28, RT-PCR) PMID:22846424; (TS21, RT-PCR) PMID:22846424
- S1pr1: (TS22, RNA in situ) PMID:9931453
- Sall1: (TS15, RNA in situ) PMID:14613977; (TS13, RNA in situ) PMID:14613977
- Sall4: (TS19, RNA in situ) PMID:12826753; (TS20, RNA in situ) PMID:12826753; 2 more
- Scp2 (sterol carrier protein 2, liver): (TS19, northern) PMID:11171065
- Scube3: (TS13, RNA in situ) PMID:17258941
- Selenon: (TS17, RNA in situ) PMID:19698141; (TS19, RNA in situ) PMID:19698141
- Sema4c: (TS22, northern) PMID:7656991
- Serpinf1 (serine (or cysteine) peptidase inhibitor, clade F, member 1): (TS28, northern) PMID:15020256
- Sf3b4: (TS17, RT-PCR) PMID:31900962
- Sfrp1: (TS17, RNA in situ) PMID:9739103
- Sfrp2: (TS17, RNA in situ) PMID:26238476
- Shh: (TS16, RT-PCR) PMID:15778864; (TS19, RNA in situ) PMID:12385751; 3 more
- Shroom3 (shroom family member 3): (TS17, knock-in reporter) PMID:10589677; (TS18, knock-in reporter) PMID:10589677
- Siah1a: (TS17, northern) PMID:8404535; (TS21, northern) PMID:8404535; 5 more
- Siah2: (TS20, northern) PMID:8404535; (TS24, northern) PMID:8404535; 4 more
- Six2: (TS19, RT-PCR) PMID:18570229
- Slc18a2: (TS18, RT-PCR) PMID:10051314
- Slc22a1: (TS18, RT-PCR) PMID:10051314
- Slc22a2: (TS18, RT-PCR) PMID:10051314
- Slc35a3: (TS15, RNA in situ) PMID:37053259
- Slc47a1: (TS20, RT-PCR) PMID:11161784; (TS22, RT-PCR) PMID:11161784
- Slc6a9: (TS27, RNase protection) PMID:7891186
- Slc8a1: (TS18, RT-PCR) PMID:10525196
- Slit2 (slit guidance ligand 2): (TS17, RNA in situ) PMID:10349621; (TS20, RNA in situ) PMID:10349621; 1 more
- Slit3: (TS19, RNA in situ) PMID:10433822; (TS17, RNA in situ) PMID:10349621; 1 more
- Smad1: (TS21, western) PMID:16101586
- Smad9: (TS21, western) PMID:16101586
- Smarca5: (TS16, RT-PCR) PMID:15778864
- Snai2: (TS16, knock-in reporter) PMID:9659933
- Sorbs1: (TS28, RT-PCR) PMID:22846424; (TS21, RT-PCR) PMID:22846424
- Sos1: (TS21, northern) PMID:1631150; (TS16, northern) PMID:1631150; 1 more
- Sos2: (TS21, northern) PMID:1631150; (TS16, northern) PMID:1631150; 1 more
- Sox10: (TS19, knock-in reporter) PMID:18397875; (TS15, RNA in situ) PMID:15162501
- Sox11: (TS16, RT-PCR) PMID:15778864
- Sox2: (TS13, immunohistochemistry) PMID:29084802
- Sox3: (TS16, RT-PCR) PMID:15778864
- Sox9: (TS17, RNA in situ) PMID:12168674; (TS19, RNA in situ) PMID:12168674; 2 more
- Sp1: (TS20, RNase protection) PMID:1989904; (TS21, RNase protection) PMID:1989904
- Spata6: (TS26, RT-PCR) PMID:12652657
- Spry2: (TS12, RNA in situ) PMID:19539783
- Sumo2: (TS13, RT-PCR) PMID:21931855
- Tab2: (TS20, immunohistochemistry) PMID:12433684
- Tal1: (TS14, RT-PCR) PMID:14507780
- Tal2: (TS20, northern) PMID:9931488; (TS19, northern) PMID:9931488
- Tango2: (TS16, RT-PCR) PMID:15778864
- Tbx1: (TS16, RT-PCR) PMID:15778864
- Tbx2: (TS16, RT-PCR) PMID:15778864; (TS15, RNA in situ) PMID:15459098; 1 more
- Tbx3: (TS15, RNA in situ) PMID:8853987
- Tbx4: (TS19, RNA in situ) PMID:8853987; (TS15, RNA in situ) PMID:8853987; 1 more
- Tbx5: (TS17, RNA in situ) PMID:25468972; (TS19, RNA in situ) PMID:8853987; 1 more
- Tbx6: (TS13, immunohistochemistry) PMID:29084802
- Tcf20: (TS16, RT-PCR) PMID:15778864
- Tcf3: (TS21, northern) PMID:12200424; (TS23, northern) PMID:12200424; 4 more
- Tcf7l2: (TS21, northern) PMID:21856776; (TS20, RT-PCR) PMID:11845287; 2 more
- Tert: (TS23, RNase protection) PMID:9582020
- Tfap2a: (TS20, RNase protection) PMID:1989904; (TS21, RNase protection) PMID:1989904; 1 more
- Tfe3: (TS26, RT-PCR) PMID:12652657
- Tfeb: (TS26, RNase protection) PMID:9626501
- Tfpi2: (TS24, northern) PMID:8945635
- Tgfb1: (TS21, RT-PCR) PMID:8138038; (TS14, RNA in situ) PMID:7485998; 5 more
- Thap12: (TS16, RT-PCR) PMID:15778864
- Thbs1: (TS17, northern) PMID:1371115; (TS20, northern) PMID:1371115
- Thbs2: (TS20, northern) PMID:1371115
- Tial1: (TS21, RT-PCR) PMID:23463509
- Tie1: (TS17, RT-PCR) PMID:19429912
- Tjp1: (TS17, RT-PCR) PMID:19429912
- Tmem26: (TS19, RNA in situ) PMID:21980401
- Tmprss11d: (TS15, RT-PCR) PMID:16920405; (TS19, RT-PCR) PMID:16920405; 2 more
- Tmsb10: (TS24, RT-PCR) PMID:19233202; (TS25, RT-PCR) PMID:19233202; 1 more
- Tmsb15a (thymosin beta 15a): (TS25, RT-PCR) PMID:19233202; (TS26, RT-PCR) PMID:19233202; 1 more
- Tmsb15b1: (TS24, RT-PCR) PMID:19233202; (TS25, RT-PCR) PMID:19233202; 1 more
- Tmsb15b2: (TS26, RT-PCR) PMID:19233202; (TS25, RT-PCR) PMID:19233202; 1 more
- Tmsb15l (thymosin beta 15b like): (TS24, RT-PCR) PMID:19233202; (TS25, RT-PCR) PMID:19233202; 1 more
- Tmsb4x: (TS24, RT-PCR) PMID:19233202; (TS25, RT-PCR) PMID:19233202; 1 more
- Tnf: (TS21, RT-PCR) PMID:8138038; (TS25, RT-PCR) PMID:8138038; 4 more
- Tnfrsf1a: (TS23, RT-PCR) PMID:8138038; (TS18, RT-PCR) PMID:8138038; 3 more
- Tnfrsf1b: (TS16, RT-PCR) PMID:8138038; (TS25, RT-PCR) PMID:8138038; 3 more
- Tnfrsf22 (tumor necrosis factor receptor superfamily, member 22): (TS24, RT-PCR) PMID:22595876; (TS17, RT-PCR) PMID:22595876; 1 more
- Tnfrsf23 (tumor necrosis factor receptor superfamily, member 23): (TS25, northern) PMID:12102730; (TS17, RT-PCR) PMID:22595876; 2 more
- Tnfrsf26: (TS24, RT-PCR) PMID:22595876; (TS17, RT-PCR) PMID:22595876; 1 more
- Tnip1: (TS24, western) PMID:29203883
- Tnnt2: (TS21, RT-PCR) PMID:22846424; (TS28, RT-PCR) PMID:22846424
- Tph1: (TS17, western) PMID:28031476
- Tpsab1: (TS26, RNA in situ) PMID:16777228
- Tpsb2: (TS26, RNA in situ) PMID:16777228
- Trp53: (TS16, RT-PCR) PMID:15778864
- Trp63: (TS21, RT-PCR) PMID:9315105; (TS17, RT-PCR) PMID:26690418; 6 more
- Tshz1: (TS15, RNA in situ) PMID:10704881; (TS17, RNA in situ) PMID:11668608
- Ttn: (TS21, RT-PCR) PMID:22846424; (TS28, RT-PCR) PMID:22846424
- Tubb3: (TS19, immunohistochemistry) PMID:26972007
- Twist1: (TS16, RT-PCR) PMID:7588068; (TS18, RT-PCR) PMID:7588068
- Twsg1: (TS20, RT-PCR) PMID:18644438; (TS22, RT-PCR) PMID:18644438
- Txk (TXK tyrosine kinase): (TS21, northern) PMID:7542761
- Txnrd2: (TS16, RT-PCR) PMID:15778864
- Ufd1: (TS16, RT-PCR) PMID:15778864
- Usp29: (TS22, RT-PCR) PMID:10958632
- Vav2: (TS20, northern) PMID:8710375; (TS23, northern) PMID:8710375; 2 more
- Vegfb: (TS20, RNA in situ) PMID:10340753
- Wfdc1: (TS17, RNA in situ) PMID:39947419; (TS19, RNA in situ) PMID:39947419
- Wnt10a: (TS20, northern) PMID:8875992; (TS23, northern) PMID:8875992; 2 more
- Wnt10b: (TS15, RNA in situ) PMID:35831952; (TS23, northern) PMID:8875992; 3 more
- Wnt11 (WNT family member 11): (TS15, RNA in situ) PMID:35831952; (TS19, RNA in situ) PMID:35831952; 1 more
- Wnt16: (TS19, RNA in situ) PMID:35831952
- Wnt2: (TS19, RNA in situ) PMID:35831952; (TS15, RNA in situ) PMID:35831952
- Wnt2b: (TS19, RNA in situ) PMID:35831952; (TS15, RNA in situ) PMID:35831952
- Wnt3: (TS15, RNA in situ) PMID:35831952; (TS19, RNA in situ) PMID:35831952
- Wnt3a: (TS15, RNA in situ) PMID:35831952; (TS19, RNA in situ) PMID:35831952
- Wnt4: (TS15, RNA in situ) PMID:35831952; (TS19, RNA in situ) PMID:35831952
- Wnt5a: (TS15, RNA in situ) PMID:35831952; (TS19, RNA in situ) PMID:35831952
- Wnt5b: (TS19, RNA in situ) PMID:35831952
- Wnt6 (WNT family member 6): (TS19, RNA in situ) PMID:35831952; (TS15, RNA in situ) PMID:35831952
- Wnt7a: (TS19, RNA in situ) PMID:35831952; (TS15, RNA in situ) PMID:35831952
- Wnt7b: (TS15, RNA in situ) PMID:35831952; (TS19, RNA in situ) PMID:35831952
- Wnt8a: (TS19, RNA in situ) PMID:35831952
- Wnt8b: (TS19, RNA in situ) PMID:35831952
- Wnt9a: (TS19, RNA in situ) PMID:35831952
- Wnt9b: (TS19, RNA in situ) PMID:35831952; (TS15, RNA in situ) PMID:35831952
- Wt1: (TS14, immunohistochemistry) PMID:21932312
- Xist: (TS17, RT-PCR) PMID:7999045
- Xrcc4: (TS13, RT-PCR) PMID:24913804; (TS15, RT-PCR) PMID:24913804
- Zbtb35: (TS15, RNA in situ) PMID:12163020
- Zfp462: (TS20, RT-PCR) PMID:17353115
- Zfp703: (TS13, RNA in situ) PMID:27090637
- Zfy1: (TS17, RT-PCR) PMID:2480529
- Zic2: (TS25, RT-PCR) PMID:10677508; (TS19, RT-PCR) PMID:10677508
- Zim1: (TS22, RT-PCR) PMID:10196374
- Zim2: (TS22, RT-PCR) PMID:15203203
